PDZD11
Homo sapiens, miEAA, NPInter mature

microRNAs (30):
- hsa-miR-125b-5p
- hsa-miR-129-2-3p
- hsa-miR-1324
- hsa-miR-19a-3p
- hsa-miR-19b-1-5p
- hsa-miR-19b-2-5p
- hsa-miR-223-3p
- hsa-miR-29a-3p
- hsa-miR-3121-3p
- hsa-miR-3126-3p
- hsa-miR-3145-3p
- hsa-miR-3163
- hsa-miR-3167
- hsa-miR-3202
- hsa-miR-374a-3p
- hsa-miR-379-3p
- hsa-miR-380-3p
- hsa-miR-411-3p
- hsa-miR-425-3p
- hsa-miR-4265
- hsa-miR-4272
- hsa-miR-4296
- hsa-miR-4322
- hsa-miR-433-3p
- hsa-miR-489-3p
- hsa-miR-605-5p
- hsa-miR-641
- hsa-miR-762
- hsa-miR-876-3p
- hsa-miR-891b
